microRNA set: POLR2I
Species: Homo sapiens
Database: miEAA, miRTarBase mature

microRNAs (5):
hsa-miR-1-3p, hsa-miR-1180-3p, hsa-miR-1268a, hsa-miR-328-3p, hsa-miR-92a-3p
